GO term: basal cortex
Species: Bos taurus
Database: Gene Ontology annotations
Description: The region that lies just beneath the plasma membrane on the basal edge of a cell.
Identifier: GO:0045180
Parent terms: is a cell cortex region; part of basal part of cell
Aspect: cellular component
Evidence codes: IBA biological aspect of ancestor; IEA electronic annotation

Genes annotated directly (3):
- PHLDB1 (pleckstrin homology like domain family B member 1): is active in, IBA
- PHLDB2 (pleckstrin homology like domain family B member 2): located in, IEA
- PKD2 (polycystin 2, transient receptor potential cation channel): located in, IEA
